PMC2929310 F3
Homo sapiens, Enrichr library PFOCR Pathways 2023

Study: PMC2929310
Set type: genes read from a pathway figure of a published paper
Resource: https://pfocr.wikipathways.org/

Genes (10):
- AGER (advanced glycosylation end-product specific receptor)
- AMH (anti-Mullerian hormone)
- ASB3 (ankyrin repeat and SOCS box containing 3)
- CEACAM1 (CEA cell adhesion molecule 1)
- CEACAM2
- CEBPE (CCAAT enhancer binding protein epsilon)
- CYBA (cytochrome b-245 alpha chain)
- SCARB1 (scavenger receptor class B member 1)
- TNF (tumor necrosis factor)
- TNFRSF9 (TNF receptor superfamily member 9)
